Cyazofamid
Homo sapiens, DSigDB

Evidence: PubChem bioassay activity

Targets (5):
- NR1I2 (nuclear receptor subfamily 1 group I member 2): Potency 35.4813 uM
- NR1H4 (nuclear receptor subfamily 1 group H member 4)
- HSPB1 (heat shock protein family B (small) member 1): Ratio Potency (uM) 11.8309 uM
- ESR1 (estrogen receptor 1): Potency 54.4273 uM; ER Potency (uM) 58.7692 uM
- AR (androgen receptor): Potency 54.4273 uM
